BL4974 (USP20)
Homo sapiens, Harmonizome dataset NURSA Protein Complexes

Set type: protein complex
Association: protein-protein complex associations by identification of protein in complex recovered using IP-MS
Measurement: protein complex by immuno-precipitation followed by mass spectrometry

Genes (62):
FHL3, PBRM1, HSPB1, MDC1, LILRB2, IGFBP3, SPTBN1, RNH1, C4B, MAD1L1, TUBA3E, TOP2A, TOP2B, NUMA1, CRBN, DMAP1, HSPA8, HSP90AA1, DDX3Y, TUBB, TUBB2A, HNRNPH1, AKAP8, GNGT1, PDCD11,
RBBP7, HSPA1B, HSPA2, DSP, PCBP2, ARFGEF1, RUVBL2, TARDBP, TUBB4B, TUBB6, HSP90AB1, PCBP1, GCN1, U2AF1, MKI67, DLST, OTUD4, MYCBP, FRYL, ELOA, RUVBL1, KIF2A, TMCO5A, GBE1, SMG6,
ACTG2, DNAH1, PER2, UBQLN4, DDX5, HSPA5, LMNA, HSPA6, TCOF1, FLNA, ARFGEF2, XRCC6
